Organism: Homo sapiens
Source: Harmonizome dataset GO Biological Process Annotations 2025
Set type: biological process
Association: gene-biological process associations from curated gene annotations
Measurement: association by literature curation

Genes (12):
- UNG (uracil DNA glycosylase)
- NEIL1 (nei like DNA glycosylase 1)
- MPG (N-methylpurine DNA glycosylase)
- NEIL3 (nei like DNA glycosylase 3)
- TDG (thymine DNA glycosylase)
- NEIL2 (nei like DNA glycosylase 2)
- ERCC5 (ERCC excision repair 5, endonuclease)
- MUTYH (mutY DNA glycosylase)
- OGG1 (8-oxoguanine DNA glycosylase)
- MBD4 (methyl-CpG binding domain 4, DNA glycosylase)
- NTHL1 (nth like DNA glycosylase 1)
- SMUG1 (single-strand-selective monofunctional uracil-DNA glycosylase 1)

Set: base-excision repair, AP site formation
The formation of an AP site, a deoxyribose sugar with a missing base, by DNA glycosylase which recognizes an altered base in DNA and catalyzes its hydrolytic removal. This sugar phosphate is the substrate recognized by the AP endonuclease, which cuts the DNA phosphodiester backbone at the 5' side of the altered site to leave a gap which is subsequently repaired. (Gene Ontology, GO_0006285)
Link: http://amigo.geneontology.org/amigo/term/GO:0006285
